Transcription factor: ZHX2 (zinc fingers and homeoboxes 2)
Species: Homo sapiens
Database: ChEA3 tissue library, retina
Content: genes co-expressed with the factor in samples of this tissue

Co-expressed genes (300):
CUX2, FOXN4, DTX4, PAX6, PTF1A, MACROH2A2, SCUBE3, ZFTA, MARCKSL1, FGFBP3, RIMS3, LRRN3, SOX2, TUBA1A, NWD2, AGPAT4, CNR1, TMTC2, TENM4, NR2E1, TOX, FXYD6, MEX3A, TEKT2, SORCS1,
CCNA1, TRIM45, MVB12B, CXCR4, RCBTB2, MYB, CNIH2, FNBP1L, MTNR1A, RBM4B, PLXNC1, TMEM178A, PTPRO, ARHGAP21, VANGL2, BARHL2, NES, MAB21L1, TAC1, PTPRD, ARHGEF26, FYN, TFDP2, AIF1L, EPHA5,
PSD2, ZIC2, ZNF662, PLPPR1, FZD5, GTF2IP1, SEMA6A, COL9A1, ERV3-1, VASH2, ADGRA1, TMTC4, COL2A1, RP11-248C1.3, TRIM24, FSTL4, ADGRL2, ATP6V1B1, CHD4, CACNG4, RBM5, ZNF248, STX7, ATAT1, ZNF300,
NKAIN1, EFS, SCN3A, MTERF2, PLCH1, JAKMIP2, DNMT3B, NCAN, DLL1, CDH20, STMN2, DCHS1, TRIM71, TTC14, NCAM1, LPAR2, REEP1, PPP1R14C, PCGF3, RNF144A, STOX2, WDR48, ZNF117, ZNF311, TEKT1,
TMSB15A, TLE4, GRIA2, ADAMTS18, XPR1, TSTD2, WASF1, KIDINS220, TFAP2D, SLC7A3, CEP41, GPR161, PRDM13, GLI1, CGN, CELF2, SIX3, ZNF618, STMN1, FAM131B, HNRNPA1, GPR173, PRSS46P, GLI3, KCNMB4,
SESTD1, SATB1, ZNF84, SBK1, STON1, SLC35E2B, RALGDS, MAML1, SORCS2, LGR5, SRGAP3, MAGED4, GAP43, MSANTD3-TMEFF1, PURG, GNG2, DMTF1, MAPK8, ENKUR, PRSS45P, NECAB2, BCL7A, ASCL1, MAGED4B, TUBB2B,
ADAM1A, CCNL2, PCDHB15, CRABP1, RNF10P1, WDR19, LRRTM2, CTNND2, RBM17, RP11-96L14.8, ING4, GRIP1, ZC2HC1A, GTF2IP4, CYP4F25P, ZNF22, PBX2, KIF5C, PKIA, ZSWIM5, EPHB2, POGZ, EBF3, C14orf132, TMEM218,
ISLR2, PTMA, PTCH1, FEZF2, DPYSL5, POU3F2, FNDC5, CTC-278L1.1, SMIM18, RIMKLB, RP11-798K23.5, BCHE, RELN, SNCA, MUM1, NSG1, HMGN2P15, TRO, SEPTIN3, NAALAD2, TMEM169, PRRT2, TMEM121B, DENND11, KIAA0408,
CBLN2, ATXN7L2, ARGLU1, ADGRA3, NEUROG2, NXF4, SPIN1, CRMP1, TEX14BP, CCDC14, PLXNA2, ZBTB5, NBPF12, FBN3, ADHFE1, ASXL3, SPAG17, SLC4A8, TNKS, LMBR1L, RSPH9, LRRC55, PCDH19, CASTOR3P, SNCAIP,
TENM3, DCLK2, EFNB2, IRX2, C2CD5, PHTF1, ZNF711, NAGK, TIA1, HNRNPDL, PHC1, ARHGAP33, MOB3B, ISL1, POU2F2, PLEKHG1, DACH2, CIMIP1, ZNF697, PDE7A, HECTD2, ZSCAN9, CELSR2, CLK2, LRFN5,
TP53I11, RP11-488L18.6, CD200, PGM2L1, MEIS1, HEYL, TSPYL4, GSTA4, SEZ6L, HNRNPA1L2, TRIM67, CBLB, MAGI1, NOVA2, NAA40, PREX1, NHLH2, KLHL7, DYNC1I2, BCL9, POU6F2, NUDT11, HMGCR, CNTN5, MARCKS,
RP11-293D9.2, MLN, POU4F3, GDPD2, RNF175, SEMA6C, CRACD, TMEM198B, CCDC34, LUC7L, SENP7, ELAVL3, LGR4, CCDC188, CENPVL1, RP11-141O19.1, RGS12, TUBB, MSH5-SAPCD1, NASP, STMN4, CLVS1, MAP3K7, RFPL4B, KALRN
